# HP_EXERCISE_INTOLERANCE

Organism: Homo sapiens
Source: MSigDB 2026.2.Hs, Human Phenotype Ontology

Exercise intolerance. A functional motor deficit where individuals whose responses to the challenges of exercise fail to achieve levels considered normal for their age and gender. [PMID:10617757]

Members (181):
ABCA3, ABCC9, ACAD9, ACTA1, ACTC1, AGK, ALDH4A1, ATP11A, ATP5F1A, ATP5F1D, ATP5F1E, ATP5MK, ATP5PO, ATPAF2, BCS1L, BICD2, C1QBP, CAVIN1, CCDC78, CHCHD10, CITED2, COA3, COL12A1, COL13A1, COL9A1,
COL9A2, COL9A3, COMP, COQ8A, COX10, COX15, COX6B1, CPT2, DMD, DNA2, DOT1L, DPP9, DSP, DTNA, ENO3, EPB41, ETFA, ETFB, ETFDH, FAM13A, FARSA, FARSB, FASTKD2, FASTKD5, FLAD1,
GAA, GATA4, GATA5, GATA6, GCDH, GJA5, GLA, GMPPB, GYPC, GYS1, HADHA, HADHB, HINT1, HIVEP2, HSPB8, ISCU, JPH1, KBTBD13, KCNA5, KCNE1, KCNE2, KCNJ2, KCNJ3, KCNJ5, KCNQ1,
KLHL41, LAMP2, LDHA, MGME1, MIEF2, MLIP, MPV17, MRPS2, MSL2, MT-ATP6, MT-ATP8, MT-CO1, MT-CO2, MT-CO3, MT-CYB, MT-ND1, MT-ND4, MT-ND5, MT-ND6, MT-TE, MT-TF, MT-TH, MT-TK, MT-TL1, MT-TN,
MT-TQ, MT-TS1, MT-TS2, MT-TW, MUC5B, MYH6, MYL4, MYPN, NDUFS4, NEB, NKX2-5, NKX2-6, NPPA, NUP155, OBSCN, PACSIN3, PARN, PFKM, PGAM2, PGK1, PGM1, PHKA1, PHKA2, PHKB, PHKG1,
PHKG2, PIEZO2, PITX2, PNPLA2, POLG, POLG2, POLR2A, POPDC1, PRKAR1A, PTPMT1, PUS1, PYGL, PYGM, RNASEH1, RRM1, RRM2B, RSPH4A, RSPH9, RTEL1, SCN1B, SCN2B, SCN3B, SCN4B, SCN5A, SCO1,
SCO2, SDHA, SFTPA1, SFTPA2, SFTPC, SLC18A3, SLC22A12, SLC25A32, SLC25A4, SLC2A9, SLC4A1, SPTA1, SPTB, STN1, SURF1, SVIL, TACO1, TAFAZZIN, TBX20, TERC, TERT, TK2, TLL1, TMEM126B, TOP3A,
TPM2, TPM3, TRMT5, TTN, TWNK, YARS2

Exact source: HP:0003546
